Organism: Mus musculus
Source: MSigDB 2026.2.Mm, Mammalian Phenotype Ontology

Members (43):
Ahr, Areg, B4galt1, Brca1, Brca2, Cbl, Cebpb, Cebpd, Cited1, Csf1, Cuzd1, Dgat1, Edar, Esr1, Etv4, Fgf10, Foxa1, Frmd3, Gal, Gsn, Hprt1, Hras, Id2, Igfbp7, Itga2,
Kdm5b, Kiss1r, Lep, Med1, Mtdh, Ncoa3, Neat1, Net1, Nme1, Olfm1, Pgr, Phb1, Prl, Sirt1, Slc30a2, Stat5a, Tnfaip3, Ttc9

Gene list: MP_ABNORMAL_BRANCHING_OF_THE_MAMMARY_DUCTAL_TREE
anomaly in the development of the channels that secrete milk and direct milk to the nipple
Exact source: MP:0000662
